GO term: RNA polymerase binding
Species: Pseudomonas aeruginosa PAO1
Database: Gene Ontology annotations
Description: Binding to an RNA polymerase molecule or complex.
Identifier: GO:0070063
Parent terms: is a enzyme binding
Child terms with annotated genes: RNA polymerase core enzyme binding (2)
Aspect: molecular function
Evidence codes: IDA direct assay; IEA electronic annotation

Genes annotated directly (5):
- greB (transcription elongation factor GreB): enables, IEA
- dksA (suppressor protein DksA): enables, IDA PMID:21255113
- greA (transcription elongation factor GreA): enables, IEA
- PA5536 (hypothetical protein): enables, IDA PMID:23416301
- rnk (nucleoside diphosphate kinase regulator): enables, IEA

Further genes annotated to more specific terms (2):
- rpoZ (DNA-directed RNA polymerase subunit omega)
- mfd (transcription-repair coupling factor)
